# TNF-alpha/TNFRSF1A Signaling

Organism: Homo sapiens
Source: Enrichr library Elsevier Pathway Collection
Set type: genes taking part in a curated pathway
Resource: http://www.transgene.ru/disease-pathways/

Genes (32):
- MLKL (mixed lineage kinase domain like pseudokinase)
- TAB1 (TGF-beta activated kinase 1 (MAP3K7) binding protein 1)
- TRADD (TNFRSF1A associated via death domain)
- MAP3K7 (mitogen-activated protein kinase kinase kinase 7)
- CREB1 (cAMP responsive element binding protein 1)
- NFKBIA (NFKB inhibitor alpha)
- PGAM5 (PGAM family member 5, mitochondrial serine/threonine protein phosphatase)
- MAPKAPK3 (MAPK activated protein kinase 3)
- MAPKAPK2 (MAPK activated protein kinase 2)
- JUN (Jun proto-oncogene, AP-1 transcription factor subunit)
- CASP8 (caspase 8)
- RIPK3 (receptor interacting serine/threonine kinase 3)
- MAPK8 (mitogen-activated protein kinase 8)
- CEBPB (CCAAT enhancer binding protein beta)
- TNFRSF1A (TNF receptor superfamily member 1A)
- MAP2K3 (mitogen-activated protein kinase kinase 3)
- MAPK9 (mitogen-activated protein kinase 9)
- TRAF5 (TNF receptor associated factor 5)
- MAP3K1 (mitogen-activated protein kinase kinase kinase 1)
- MAP2K7 (mitogen-activated protein kinase kinase 7)
- BAG4 (BAG cochaperone 4)
- RIPK1 (receptor interacting serine/threonine kinase 1)
- FADD (Fas associated via death domain)
- MAPK14 (mitogen-activated protein kinase 14)
- MAP3K14 (mitogen-activated protein kinase kinase kinase 14)
- TRAF2 (TNF receptor associated factor 2)
- FOS (Fos proto-oncogene, AP-1 transcription factor subunit)
- MAPK10 (mitogen-activated protein kinase 10)
- MAP3K5 (mitogen-activated protein kinase kinase kinase 5)
- MAP2K6 (mitogen-activated protein kinase kinase 6)
- MAP2K4 (mitogen-activated protein kinase kinase 4)
- TNF (tumor necrosis factor)
